# wing blade

Organism: Drosophila melanogaster
Source: FlyEnrichr library Anatomy GeneRIF
Set type: genes linked to the term through PubMed papers that mention both

Genes (11):
Doc1, Doc2, Doc3, dpp, mei-41, Mmp1, mop, Pkn, put, Rap1, Ubx
